# SETDB2 (SET domain bifurcated histone lysine methyltransferase 2)

Organism: Homo sapiens
Source: ChEA3 tissue library, retina
Content: genes co-expressed with the factor in samples of this tissue

Co-expressed genes (299):
IFT88, CLCN3, ARHGAP42, RASGRF2, KBTBD3, NDUFA5, ARL6, EPB41L5, ZNF883, SEC24B, ZFAND4, PTPN13, GIN1, EPM2A, SPATA6, PAFAH2, IMPG2, KAT2B, CCDC126, MATCAP2, UBL3, CCDC121, KDM4C, CCDC181, CADM1,
WASF3, ZNF34, FAM8A1, SYT9, FAM161A, UBXN10, ZNF879, MREG, MYNN, TMEM244, WDR17, CC2D2A, DYNC2LI1, CCSAP, SERINC1, FSTL5, RSPH4A, CADM2, TAPT1, CAPN7, FOXO3, GPR61, TPD52, ZDBF2, LAMTOR3,
RNF170, PDC, GRAMD1B, AASDH, PROM1, RORA, FBXL5, AKAP9, PRKACB, SVOP, LRRIQ1, TIGD2, CPE, RP1, BTBD8, IFT46, ZNF540, CRX, SCAMP1, FRMD4B, LRIT3, RSBN1L, ZNF502, ZFP2, MYO3B,
IFT70A, SLC40A1, PCDHAC2, SYT1, FSD1L, HOOK1, CREBRF, C18orf32, CFAP91, PJA2, FGD4, PKIB, PDE4DIP, B3GAT2, C11orf71, ARB2A, GKAP1, LCA5, COA5, MARCHF1, RMND5A, NCOA2, ACSL6, RAPGEF4, FZD3,
PPFIA2, DOP1A, ZBTB6, MPP4, ZNF844, TDRD7, SAXO6, LAPTM4B, IFT70B, MAP7, PNPLA8, PIWIL4, ANKRD33B, UVRAG, THAP9, UNC13B, PDZD2, EPHX2, MRPL50, RP11-724O16.1, RAB28, IGSF11, CCDC191, SSX2IP, MAP4K3,
EPB41L2, IFT22, ARHGAP5, PPP1R9A, JMY, SESN1, KBTBD7, PAQR9, WDR37, PNMA8A, NLK, JAK2, ARFGEF1, ZBTB34, CPLX4, UBR3, FBXO3, SEC62, PCARE, ISCA1, BBS5, ANKRD46, DNAI7, SLC30A9, RAB18,
TSPAN31, RP11-213G2.3, C3orf18, CDC37L1, CCDC146, ZNF721, MPC1, DZIP3, GPBP1, PCDHA11, DENND5B, ATF7IP2, FBXO16, FAM149A, PPM1A, CTB-127M13.1, ZC3H6, CARF, KDM5B, CERKL, CFAP418, PIGH, TRIM23, KLHDC1, ACBD5,
ST7L, TMED8, NR1D2, TTC3P1, ICA1L, MAP3K13, TTC33, PTP4A3, KIF27, PEX1, ATE1, EML5, ZNF10, ZNF569, LIN7A, CDHR1, PLCXD2, UNC119, LRRC8B, SWT1, STX3, NUDT12, CDK20, ADCY1, RPS27P25,
NME5, MAOA, KIF21A, BRD10, EAF2, TAFA4, RSBN1, HACE1, WI2-1896O14.1, SPAG8, GPR160, IQGAP2, CACNA2D4, CACNB2, NRIP1, MAP3K1, RNF150, VPS36, ZNF510, SNRK, AGGF1, PIH1D2, RP11-372E1.7, TOGARAM1, GET1,
REPS1, ZNF181, PPM1H, BBS9, CFAP210, MICU3, NKIRAS1, PCMTD2, PPP1R42, AHI1, RPGRIP1, SMIM13, PHYH, ATP8A1, MTMR7, ZNF204P, ZNF326, ZNF880, CNOT7, RP11-379K17.5, PPM1L, RUFY3, RLF, CFAP43, LRRC34,
TMEM167B, KIFAP3, CILK1, FBXO8, GREM2, FAM171B, HFM1, CNGA3, UBE2W, LRRC4C, AP5M1, MTFR1, BCL2L11, DIRAS2, UFSP2, MTMR9, PPM1B, AFTPH, AUH, TRIM36, SORBS2, PLEKHM3, PTPN4, SENP6, CLCN4,
RABL3, KLHL24, SCAF8, CROT, PLAAT1, BMI1, PPP4R3B, CH17-472G23.4, ZNF12, MRLN, AC025335.1, ZYG11B, THAP5, SP4, CABP5, LHFPL3, ZMYND12, MAP2, CFAP96, DRC3, CFAP46, OSCP1, SERF1B, PIK3R1
